Organism: Homo sapiens
Source: Enrichr library ProteomicsDB 2020
Set type: proteins with high abundance in a cell line or tissue by mass spectrometry
Resource: https://www.proteomicsdb.org/

Genes (223):
AASS, ACBD7, ACSS3, ADAT1, AHDC1, AKNA, APOE, ARG2, ARHGAP39, ARMCX2, ATP1A3, ATP5F1A, ATP5F1B, ATP5PD, BEND3, BTF3, CACNA2D1, CAMKV, CAMSAP1, CASZ1, CBFA2T2, CBX2, CBX4, CCT6A, CD99L2,
CDCA7L, CDK2AP1, CDT1, CEP290, CGNL1, CHTOP, CKAP4, CLDN6, CNN2, COL18A1, COL1A1, COL1A2, COL6A1, COL6A3, COL7A1, CPSF6, CRABP1, CREB1, CSPP1, CSTF2T, CTSV, CUTA, CUTC, CXADR, DDT,
DDX10, DDX39B, DDX3X, DNMT3B, DPPA4, DPY30, DPYSL2, DPYSL3, DPYSL5, ECHDC3, EPHA1, EVI5, FABP7, FAU, FBXO11, FBXW11, FCER1G, FER1L4, FGF2, FLVCR1, FN1, FUBP1, GABARAP, GCSH, GPC4,
GPRC5B, GPSM2, H1-5, H3-3B, HMGB3, HNRNPAB, HNRNPC, HNRNPH3, HNRNPL, HNRNPM, HNRNPR, HNRNPU, HSD11B2, HSD17B4, HSPE1, HSPG2, IGF2BP1, IGF2BP3, IGFBP5, ILF2, IQSEC2, ISOC2, ITGB8, LAMA1, LAMTOR1,
LATS1, LIN28A, LMTK2, LOX, LSM3, MAK16, MANSC1, MATR3, MCM10, MFGE8, MICU1, MRFAP1, MRPS30, MSI1, MT-CO2, MTR, MYADM, MYL6, NACA, NAF1, NDEL1, NIPSNAP1, NONO, NPM1, NR2F6,
NT5DC2, PAN3, PARP1, PCBP1, PCBP2, PCDH1, PDE4DIP, PDIA6, PFN1, PGRMC2, PHB1, PHF12, PHGDH, PLTP, PLXNA2, PLXND1, PODXL, PPT1, PRDX3, PRODH, PRR12, PSMA2, PSPC1, PTBP1, PTBP2,
PTPRS, PUS3, PYGM, QKI, QSER1, RBFOX2, RBL1, RBM23, RBM39, RBMX, RCOR2, RGL2, RMI2, RPA3, RPL23, RPL9P8, RPLP1, RPS15, RPS26, RPS29, RPS3, RPS6, RPS7, RPSA, RTCB,
SALL2, SENP6, SEPHS1, SEPTIN3, SERPINH1, SFPQ, SFXN5, SH3BGRL3, SHROOM2, SIK2, SLC2A1, SLC2A3, SLC38A2, SNRPD1, SNRPD3, SNRPE, SNX14, SNX24, SOX2, SRSF11, SRSF7, STARD13, SURF4, SYNCRIP, TBX3,
TIMM23, TNRC18, TNRC6C, TPCN1, TRERF1, TTC21B, TUBB, TUBB2A, TUBB2B, TUBB6, UBA1, UGP2, USP40, UTF1, VPS39, XRCC5, ZBTB2, ZFAND5, ZNF219, ZNF462, ZNF532, ZNF770, ZNF787

Gene list: Mixed PDB:200045 IMR90 mix1 IMR90 Fibro
